Nup153 (nucleoporin 153)
Mus musculus, ChIP-Atlas target genes

Method: ChIP-seq peaks within 5 kb of the transcription start site, averaged over public experiments; at most 1,000 genes are listed

Genes ranked by mean peak score (142):
Brox, Aida, Tcstv3, Tmem125, Asmt, Il31ra, Oasl1, Kpna1, Spata31e2, Vmn2r102, Vmn2r4, Abhd6, Cldn34d, Tmem267, Sfi1, Sspn, Speer4e2, Fgd4, Duxf4, Gm21083, Dux, Speer4c1, Elobl, Coil, Zfp978,
Gm21190, Fjx1, Shroom4, Rex2, Eri1, Prtg, Sp140, Sp110, Slc2a13, Ahcyl2, Wdr88, Agmat, Muc13, Pet117, Kat14, Trim26, Gorasp2, Gm53057, Zfp988, Dema1, Zfp600, Ube2d2a, Tubgcp3, Slc1a2, Setd3,
Mdga2, Dennd6a, Ccnk, Arhgap35, Acot1, Abcd3, Nfib, Rint1, Pus7, Prss48, Fkbp14, Rgs20, Nfkbia, Zfp984, Zfand5, Sltm, Noc3l, Kpna2, Fubp1, Dnajb4, Acot6, Potefam3a, Gm9758, Gm51573, Sfr1,
Naa50, Mast2, Impg2, Cdkn2c, Atrnl1, Atp6v1a, Abt1, Ulk2, Fam181b, Zfp979, Kifbp, Zfp217, Sgpl1, Nfkbiz, Gm7609, Ugt1a1, Hjurp, Etv5, A730008H23Rik, Zbtb5, Wee1, Vav3, Rasal2, Dusp6, Chn2,
Btaf1, Brd10, Lrig1, Hectd1, Ttll11, Sprr2a2, Sprr2a1, Mras, Zswim6, Twsg1, Zfp985, Zfp982, Xlr4c, Trib2, Tmem17, Slc35a3, Sh3d19, Plekhf2, Or11g27, Ism1, Hs3st3a1, H3c15, H3c14, H2ac19, H2ac18,
Clpx, Sp140l1, Lamc2, Osbpl1a, Txndc16, Tmem177, Rbm39, Pafah1b2, Gpr137c, Ero1a, Eml4, Cnbp, Abhd17b, 2510009E07Rik, 1110059E24Rik, Vstm5, Pm20d2
